Elevated circulating luteinizing hormone level
Homo sapiens, Enrichr library DisGeNET

Set type: genes associated with a disease
Resource: https://www.disgenet.org

Genes (19):
AR, CYB5A, CYP11A1, CYP17A1, DMRT3, GATA4, HSD3B2, KISS1R, MAP3K1, MCM8, NR0B1, NR5A1, NSMCE2, SOX9, SRY, VAMP7, WT1, WWOX, ZFPM2
